Organism: Homo sapiens
Source: ChEA3 tissue library, innate immunity
Content: genes co-expressed with the factor in samples of this tissue

Co-expressed genes (300):
PABPC1P11, ATP6V1G1P7, HMGB1P8, SACK1C, CFAP299, PDILT, DPPA3, SMIM22, ZNF559, NWD1, LINC02898, RP11-95J11.1, CABP1, RPS12P20, ANKRD36BP1, RP11-347J14.4, GPR63, BANK1, RP11-77H9.1, UGT2A1, C1orf210, OR7D2, L1TD1, GRM7, NPAP1,
OR11A1, CYP17A1, DOCK8-AS1, DND1P1, PKD2L2, RP11-17M15.2, MTND5P5, HYKK, RASSF6, KCNJ14, AC009967.3, RP11-432M8.18, RP11-69L16.5, RHBG, FFAR1, IYD, MOBP, AL049794.1, ACADL, SH3TC2, EHMT1, C1orf167, TPTE2P2, SLCO1A2, CFAP65,
PRR23C, ACSM2B, SLC22A25, OTP, ZNF460, CTD-3035D6.1, ASB4, CTD-2206N4.4, C8orf74, TM4SF20, CTD-2542C24.2, CTB-50L17.14, NFX1, EIF3EP2, DMGDH, FAM9C, HTN3, NME9, CTD-2301A4.3, HMCN2, COL20A1, FAM238B, RP5-961K14.2, RPL13AP20, RP11-346I3.2,
RP11-10L12.2, PYHIN1, KLF2P4, ZNF221, MRLN, ZC3H12B, TMEM213, SYCP1, VN1R2, PTGES3L, MTCO1P25, RPS6P7, RPL36AP13, RP11-526D8.11, PPP1R14D, RP11-153I24.5, ART3, A1CF, RP11-586D19.1, UGT8, AC007326.1, TESMIN, ATP5MGL, BEND2, DBIL5P2,
NR1I3, OR11H12, SPMIP5, OR2AO1P, PCGF7P, HMGB1P7, FAM90A18, FAM90A19, FAM90A9, FAM90A16, EEF1DP6, CCDC187, RP11-1060J15.3, RP11-142L1.3, CTD-2643K12.1, MATN1, RNF43, HMGB1P16, SRMP2, RP11-236P24.1, SHLD2P2, CH17-60O17.7, MROH2B, CARM1LP, RPS3AP41,
RP11-1084A12.1, RP11-151H2.3, LRRC34, GDPD1, RP1-76C18.1, NMD3P1, RP11-677M14.6, RP11-480N24.4, ACSF3, PIGFP2, RPL32P26, OR11H13P, XRCC6P2, DAO, CKLF-CMTM1, GFRAL, CEACAM22P, ANKFN1, XBP1P1, SLC26A8, CTCFL, RP11-834C11.7, PLIN5, PCDHGA5, MBD3L3,
FAM74A4, RP11-383F6.1, RP11-564A8.4, IGKV1-9, RP11-308D16.2, GVQW1, RPS26P56, CEP164P1, LYG2, RP11-73E6.2, AC007040.11, RP11-175P19.2, HTR3B, RP11-209M4.1, TEX12, ANKAR, RP3-499B10.3, ST8SIA5, ANKRD45, RPS6P16, FTLP15, RP13-93L13.2, RP5-1063M23.3, DMBX1, PDE4C,
CA6, BCL2L15, TPD52L1, UCP3, THAP12P9, RP1L1, SLC23A3, FBXO24, ARL17B, OBSCN-AS1, NANOG, BTNL9, AC003006.7, RP11-50E11.2, ZNF415, TSSK2, RP11-766H1.1, SLC28A2, EPS15P1, RDH16, UNC45B, ARHGAP28, AC007969.5, WDR72, ITGA10,
CASQ2, GDPD4, ZNF658, ST13P5, RPS11P6, CDH15, BPIFB1, RP5-1009N12.1, MSANTD1, DUX4L37, UNC13C, PKD1L2, TULP1, MOV10L1, POU6F2, RP11-333E13.4, OR2A7, ANAPC4, PCDH9, FAM90A24, ZSCAN21, RP11-472B18.1, EMBP1, CYP4B1, CENPI,
ZFP42, RP4-701O16.5, TRAV29DV5, SBSPON, LBH, RPL7P41, CYP4F3, ADGRD2, DPY19L1P1, ART4, KCNJ12, EFCAB3, BTBD7P1, AC008686.1, GPX2, RPL3L, MIXL1, LDHAL6CP, SEC14L5, RP11-364B6.2, MALL, WDR93, MYO18B, RP11-179A10.2, ZNF280C,
SNTN, LURAP1, LGSN, IGSF1, MEIOC, PARN, OR51E2, CCL28, ZNF578, CPN2, TPRXL, AGAP10P, TCF23, ADIPOQ, C6orf141, DUX4L50, RP3-340H11.2, CYP27C1, C20orf144, LRRTM4, AARD, PTCHD1, SOSTDC1, PANO1, ARHGAP42P4,
GPLD1, USP29, CTD-2568A17.1, CDKL3, RP11-767N6.2, ANXA13, ZRSR2P1, SMAGP, FUT1, SYPL2, DFFB, RP13-585F24.1, SUN3, MRPS17P1, PROX2, IGFL4, PRORSD1P, NT5C3B, CTB-159G17.4, ESAM, SERPINA10, GLB1L3, RPSAP18, VWC2, SLC36A2

Transcription factor: TBX4 (T-box transcription factor 4)
